Set: oval paracentral nucleus
Species: Mus musculus
Database: Enrichr library Allen Brain Atlas
Set type: genes expressed above or below the brain average in a brain structure
Resource: http://www.brain-map.org/

Up-regulated or higher (301):
Gdf11, Rab4a, Mrpl51, Adgrf5, Ccdc136, Lrrtm1, Agfg1, Actl9, Rgs8, Gpr4, Sdk2, Grid2ip, Fam110b, Arsj, Fes, Kitl, Errfi1, Ctnnd1, Slitrk6, Avpi1, Lypd6, Col15a1, Snx29, Rims3, Rgp1,
Hsf2bp, Myo1b, Shisa6, Il9r, Atp11c, Zfp804a, Loxl3, Slc6a13, Clmn, Entrep1, Prkcd, Iyd, Prdm6, Tbc1d23, B4galt5, Lef1, Samd5, Bpifa1, Ccdc28b, Zfat, Nkd1, C9ORF142, Tspan33, Tmem41a, Oaz3,
Marco, Bcor, Cenpp, Rpgr, Kcnj2, Shisal1, Slc22a2, Ttc19, Abhd12b, Stag3, Megf9, Cftr, Dcbld2, Kdm3b, Snapc2, Paqr8, Fgd3, Shank3, Epha2, Tfcp2l1, Amotl1, Rem1, Eml3, LHFP, Acsl3,
Ints4, Surf6, Slc4a9, L1cam, Sptlc2, Ncapg, Tlcd4, Pakap, Ces5a, Wnt5b, Tbc1d25, Syt9, Tafa4, Prap1, Vangl1, Pepd, Gabrd, Ddah1, Cldnd2, Ier3, Acvr2b, Ripply2, Arhgef2, Nhlh2, C4ORF51,
Afap1, Slitrk3, Zfp423, Cacng5, Secisbp2l, Unc45b, Lrtm2, Dnaaf19, Gba2, Plekhg1, C16ORF96, Shd, Atpaf1, Ywhaq, Tnnt1, Rgs16, Fastkd2, Rell1, Tsga13, Sash1, Vac14, Tektl1, Ntng1, Zscan5b, Ccm2,
Clcf1, Atxn7l2, Slc6a16, Capn10, Grm1, Fzd5, Ppard, Spock3, Lsm11, Mical2, Tanc1, Ppp2r5d, Fryl, Ptar1, Ptpn3, BOD1L1, Arhgap29, Senp8, Prdx4, Gnal, AIM1, Btbd16, Gpr12, Adgrf1, Fn3k,
Tspan14, Nme6, Rabepk, Angptl2, Setd7, Dipk1c, Creg1, Mmp15, Gjc1, Hmmr, C1ORF174, Kcna4, Shisa9, SLCO1B3, Or10j5, Dixdc1, Coro2a, Dio1, Lypd6b, Xylt2, Itga7, Scube2, Nrip3, Gabra4, Extl3,
Gss, Cnksr3, Th, Lcn8, Sorbs1, Adarb2, Fhdc1, Cbln4, Il1b, Snapc5, Rrad, Bicdl1, Mrps28, Socs6, Recql4, Slc12a8, Alk, Kcnj9, F2r, Adamts15, Tiparp, Irag1, Rora, Nherf1, Plcb4,
Cacna1c, Rorb, Slc29a1, Rhou, Apold1, Tcf7l2, Sytl3, ZNF665, Lhfpl2, Ankrd34c, Phactr2, Chrnb2, Bok, Grik1, Spats1, Trip13, Ddx28, Gpr153, Cthrc1, Cck, Tmem86b, Ptpn4, Zdhhc22, Ybey, Adamts19,
Prss37, Nudt13, Prss27, Cd44, Adarb1, Tnfrsf11a, Osbpl3, Lcp2, Sh3d19, Tspan9, Fam20c, Stoml3, Rhbdd3, Lss, Opn3, Vav3, Nt5dc3, Gip, Ero1b, Tsks, C2ORF88, Kntc1, Bpifb3, Elmo1, Mex3c,
Iqce, Zmat4, Hes3, Pdp1, Fgf16, SLC35E2B, Septin10, Gckr, Aoc3, Ghdc, Gfra4, Cdyl, Pom121l2, Ift57, Ramp3, Tiam1, Prkg2, Efna4, Ociad2, Tgfb1, Zfp467, Slc25a37, Pstpip1, Eml1, Hexim1,
Hlf, KIAA1804, Mpv17l2, Galk2, Gtf2ird1, Cit, Zscan21, Taf1, Or51b6, Cemip2, Chst2, Epha1, Gdpd5, Bud23, Txnrd1, Itgb2, Ptger3, Cd93, Akap13, Kcnc2, Srpk3, Rab37, Rbms3, Arid5a, Aldh1a2,
Synj2

Down-regulated or lower (300):
Abhd5, Acrv1, Acsm4, Acvr2a, Adgra3, Adra2c, Agfg2, Akap14, Akr1b1, Aldh4a1, Alppl2, Ampd1, Ankrd35, Ankrd6, Anxa2, Aox1, Arhgap20, As3mt, Asb11, Atad2, Atg16l2, Atp10b, Atp13a3, Atp6v0a4, B3galt1,
Bcr, Bmp2k, Boll, Bpifa3, C12ORF66, C17ORF67, C17ORF89, C18ORF54, C19ORF40, C1ORF115, C1ORF228, C1QTNF9B, C2ORF50, C6ORF165, C8ORF59, Camp, Carm1, Cblc, Cbln3, Ccdc182, Ccna1, Ccr8, Cdkl4, Cdkn3, Cenph,
Cep192, Cep57l1, Cfi, Chpt1, Chst15, Clec1b, Cnot8, Cnr1, Cntf, Cntn5, Col4a6, Commd1, Commd2, Cox17, Cox4i2, Cripto, Crispld1, Cyp24a1, CYP2C18, Cytip, Dip2c, Dmrtb1, Dnase2a, Dpagt1, Dpp3,
Dtna, Dydc2, Ebf1, Ebf4, Eddm3b, Eid2b, Eif4enif1, Epgn, Ephx1, Ercc6l, Exph5, Fabp6, Faim, Fbn1, Fibcd1, Frat2, Frem2, Fscn3, Fundc1, Fxyd1, Gab2, Gad2, Gata4, Gcsh, Gdf9,
Gen1, Glyctk, Gmds, Gmppb, Gns, Golph3l, Gpr135, Gpr87, Gprasp3, Greb1l, Grem2, Grxcr1, Gsc, Gtf2e2, Hoxa7, Hoxd13, Hoxd8, Hpcal1, Hps4, Hspb2, Hunk, Ifit1bl2, Ifna4, Ifne, Ikzf2,
Inhbc, Ints8, Islr, Jam2, Katna1, Klhdc7a, Klhl8, Krt24, Lair1, Lancl3, Laptm4b, Layn, Leo1, Lgals3, Lgi4, Lifr, Liph, Lmnb2, Loxl1, Lrrk2, Ly96, Mageh1, Map2k2, Gck, Mapk15,
Marchf1, Marchf4, Mcts1, Mdc1, Mgmt, Mkrn1, Mnd1, Morc4, Mrap2, Mrgprx3-ps, Mrpl24, Mrps18c, Pip, Mylip, Mylpf, Nagk, Nagpa, Ndst3, Nek8, Neurl1a, Nid1, Nipsnap3a, Ntsr1, Nubp2, Nudt22,
Nudt6, Nynrin, Odad2, Onecut2, OR3A3, Or5i1, Otor, Oxa1l, Palmd, Pals1, Pde11a, Peli3, Pex11b, Pfkfb3, Pgm2, Pgrmc2, Pid1, Pkd1l2, Pla1a, Plcb3, Plscr1, Pou2af3, Ppil1, Prkaa2, Prkca,
Prkg1, Prr23a1, Prss22, Psmb6, Psmd12, Rabl3, Rapgef4, Raver1, Rbbp8, Rbp1, Rfx3, Rfxank, Rnf135, Rnf144b, Rnf41, Rnps1, Rps19, Rps6ka2, Sall3, Scg3, Senp1, Sfrp1, Sh3rf3, Sim1, Slain2,
Slc12a6, Slc15a3, Slc16a5, Slc25a20, Slc30a10, Slc39a12, Slc39a9, Slc44a5, Slc67a2, Smoc1, Smoc2, Smurf2, Smyd3, Snta1, Snx5, Spef2, Spns2, Spred2, Srsf11, Ssbp2, Ssbp3, St8sia4, Stom, Ston2, Surf4,
Syn3, Syne2, Tada2a, Taf6l, Tap2, TAS2R7, Tchhl1, Terb1, Tex22, Tfap2b, Tg, Thbs2, Thumpd2, Tigd3, Tle4, Tm4sf4, Tmco1, Tmco4, Tmem178, Tmem216, Tmem45a, Tmem53, Tmem91, Tmtc1, Tnip3,
Tnmd, Tprkb, Tpsg1, Tram1l1, Trpc5, Trpc7, Trpv1, Ttll3, Ube2g2, Ube2t, Ubl4a, Utrn, Vangl2, Vsig10l, Xbp1, Xrcc4, Xrn1, Ybx2, Zbbx, Zbtb7c, Zfp473, Zfp474, Zfp518a, Zfp711, ZNF446
